Gene set: Canarypox (Disorder)
Species: Homo sapiens
Database: Harmonizome dataset DisGeNET Gene-Disease Associations
Link: https://www.disgenet.org/browser/0/1/0/C0276199
Set type: disease
Association: gene-disease associations curated from genetic association studies
Measurement: genetic association by data aggregation from genome-wide association and other genetic association studies

Genes (27):
AIM2, BCL2, CD40LG, CEACAM3, CEACAM5, CEACAM7, CSF2, ENPEP, ERVW-1, HLA-A, HLA-G, IFI16, IFNG, IL2, IL7R, ITIH4, MAGEA1, MAGED4, MAGED4B, MLANA, PMEL, POLDIP3, PSG2, RTL1, THBS1,
TNF, TP53
